Organism: Bos taurus
Source: Gene Ontology annotations
Aspect: molecular function
Evidence codes: IBA biological aspect of ancestor; IEA electronic annotation; ISS sequence or structural similarity

Genes annotated directly (8):
- JMJD4 (jumonji domain containing 4): enables, IBA; IEA
- RIOX1 (ribosomal oxygenase 1): enables, ISS; IEA
- ALKBH4 (alkB homolog 4, lysine demethylase): enables, IBA; IEA
- ALKBH7 (alkB homolog 7): enables, IBA
- P4HTM (prolyl 4-hydroxylase, transmembrane): enables, IBA; IEA
- ALKBH5 (alkB homolog 5, RNA demethylase): enables, ISS
- HSPBAP1 (HSPB1 associated protein 1): enables, IBA
- JMJD7 (jumonji domain containing 7): enables, IBA

Genes annotated directly: enables, IEA (26):
- EGLN3 (egl-9 family hypoxia inducible factor 3)
- ALKBH2
- BBOX1 (gamma-butyrobetaine hydroxylase 1)
- OGFOD1 (2-oxoglutarate and iron dependent oxygenase domain containing 1)
- P4HA3 (prolyl 4-hydroxylase subunit alpha 3)
- KDM1A (lysine demethylase 1A)
- EGLN1 (egl-9 family hypoxia inducible factor 1)
- P3H3 (prolyl 3-hydroxylase 3)
- OGFOD2 (2-oxoglutarate and iron dependent oxygenase domain containing 2)
- TET2
- ALKBH1
- FTO
- KDM7A (lysine demethylase 7A)
- TET1
- PLOD1 (procollagen-lysine,2-oxoglutarate 5-dioxygenase 1)
- P3H2 (prolyl 3-hydroxylase 2)
- EGLN2 (egl-9 family hypoxia inducible factor 2)
- ALKBH8 (alkB homolog 8, tRNA methyltransferase)
- OGFOD3 (2-oxoglutarate and iron dependent oxygenase domain containing 3)
- ALKBH6 (alkB homolog 6)
- PLOD3 (procollagen-lysine,2-oxoglutarate 5-dioxygenase 3)
- PLOD2 (procollagen-lysine,2-oxoglutarate 5-dioxygenase 2)
- TET3
- P4HA2 (prolyl 4-hydroxylase subunit alpha 2)
- P3H1 (prolyl 3-hydroxylase 1)
- PHYHD1

Further genes annotated to more specific terms (32):
- A0ABI0NQ98
- ALKBH3
- ASPH (aspartate beta-hydroxylase)
- HIF1AN (hypoxia inducible factor 1 subunit alpha inhibitor)
- HR (HR lysine demethylase and nuclear receptor corepressor)
- JMJD6 (jumonji domain containing 6, arginine demethylase and lysine hydroxylase)
- KDM2A (lysine demethylase 2A)
- KDM2B (lysine demethylase 2B)
- KDM3A (lysine demethylase 3A)
- KDM3B (lysine demethylase 3B)
- KDM4A (lysine demethylase 4A)
- KDM4B (lysine demethylase 4B)
- KDM4C (lysine demethylase 4C)
- KDM5A (lysine demethylase 5A)
- KDM5B (lysine demethylase 5B)
- KDM5C (lysine demethylase 5C)
- KDM6A (lysine demethylase 6A)
- KDM6B (lysine demethylase 6B)
- KDM8 (lysine demethylase 8)
- LOC132344466 (lysine-specific demethylase 6A)
- LOC524768 (lysine-specific demethylase 4D)
- METTL3 (methyltransferase 3, N6-adenosine-methyltransferase complex catalytic subunit)
- P4HA1 (prolyl 4-hydroxylase subunit alpha 1)
- P4HB (prolyl 4-hydroxylase subunit beta)
- PHF8 (PHD finger protein 8)
- PHYH (phytanoyl-CoA 2-hydroxylase)
- RAD23A (RAD23 homolog A, nucleotide excision repair protein)
- RAD23B (RAD23 homolog B, nucleotide excision repair protein)
- RIOX2 (ribosomal oxygenase 2)
- RSBN1 (round spermatid basic protein 1)
- TMLHE (trimethyllysine hydroxylase, epsilon)
- TYW5 (tRNA-yW synthesizing protein 5)

GO term: 2-oxoglutarate-dependent dioxygenase activity
Catalysis of the reaction: A + 2-oxoglutarate + O2 = B + succinate + CO2. This is an oxidation-reduction (redox) reaction in which hydrogen or electrons are transferred from 2-oxoglutarate and one other donor, and one atom of oxygen is incorporated into each donor.
Identifier: GO:0016706
Synonyms: 2-oxoglutarate dioxygenase activity; oxidoreductase activity, acting on paired donors, with incorporation or reduction of molecular oxygen, 2-oxoglutarate as one donor, and incorporation of one atom each of oxygen into both donors
Parent terms: is a oxidoreductase activity, acting on paired donors, with incorporation or reduction of molecular oxygen; is a dioxygenase activity
Child terms with annotated genes: gamma-butyrobetaine dioxygenase activity (1); procollagen-lysine 5-dioxygenase activity (3); peptidyl-proline dioxygenase activity (12); histone H3R2 demethylase activity (1); histone H4R3 demethylase activity (1); histone H3K4me/H3K4me2/H3K4me3 demethylase activity (4); oxidative RNA demethylase activity (7); broad specificity oxidative DNA demethylase activity (5); histone H4K20 demethylase activity (5); peptidyl-histidine dioxygenase activity (3); [protein]-asparagine 3-dioxygenase activity (1); phytanoyl-CoA dioxygenase activity (2); trimethyllysine dioxygenase activity (1); histone H3K36 demethylase activity (9); peptidyl-aspartic acid 3-dioxygenase activity (2); DNA 5-methylcytosine dioxygenase activity (3); peptidyl-lysine 5-dioxygenase activity (1); histone H3K27me2/H3K27me3 demethylase activity (4); tRNA(Phe) (7-(3-amino-3-carboxypropyl)wyosine37-C2)-hydroxylase activity (1); peptidyl-lysine 3-dioxygenase activity (1); peptidyl-arginine 3-dioxygenase activity (1); histone H3K9me/H3K9me2 demethylase activity (6); histone H3K9me2/H3K9me3 demethylase activity (5); DNA N6-methyladenine demethylase activity (1); 2-oxoglutarate-dependent tRNA 5-methylcytidine formyltransferase activity (1)
